Fetal Development-L2-Adrenal-Megakaryocytes
Homo sapiens, Enrichr library Azimuth 2023

Set type: marker genes of a cell type
Resource: https://azimuth.hubmapconsortium.org/

Genes (9):
PLEK, GP1BA, CYP17A1, ITGB3, HSPE1, SULT2A1, DHCR24, STAR, PF4
